Organism: Homo sapiens
Source: miEAA, miRTarBase mature

microRNAs (2):
hsa-miR-7-5p, hsa-miR-92b-3p

microRNA set: HPS6
